H3K27ac_MCF-7_hg19_1 (part 1 of 3)
Homo sapiens, Harmonizome dataset ENCODE Histone Modification Site Profiles

Set type: histone modification site profile
Association: gene-histone modification site profile associations by modification of histone near gene in cell line
Measurement: histone DNA-binding by ChIP-seq

Genes (6759):
TMEM154, ZNF43, ZBED3, SGO1, TRAK2, SDE2, MBD5, LRIF1, VTI1A, RASEF, EAF1, SNORD28, GMPPB, CELSR3, AMER1, COMMD10, ZNF780A, BRI3, PLAGL2, PHB2, NXF1, SYTL2, STK36, CSTF3, IDNK,
GALNT3, GOLIM4, USF3, ZSCAN21, WWC3, HARS2, RPL18, MIR326, TMEM150A, AGR3, INPPL1, SF1, SLX4IP, BKGD, ZFP91, STX17, NDE1, MRNIP, SERF2-C15ORF63, DDX11L2, DNAAF9, NUP107, PGGT1B, RP9, H2BC18,
MAGT1, SPATS2, CHMP4B, EIF2S1, ERP29, MIR4781, AAK1, OSR2, CUL4A, SIDT1, DARS2, ZFP30, ERLN, GALNT11, TMBIM6, ZNF689, SPR, SLC7A6OS, SRSF5, ARHGEF38, RFC3, CCDC90B, NOL11, PMF1, SAMD11,
PDGFB, SNORA24, WDR45, SELENOS, SURF6, PSENEN, PGAP6, MYOF, MROH6, ARL15, TBCC, SDHC, MIR4727, ASB7, NPC1, SLC12A2, PCGF1, RIOK1, SCARNA16, MIR4664, INPP5J, LEMD3, PYGB, MAZ, LOC100507501,
PLEC, SNHG10, TOPBP1, TCEANC2, TGM1, SSBP1, PAK4, ZNF12, ARMCX5-GPRASP2, GBP2, PRMT6, SPOPL, CCDC170, C6orf141, ZFP1, CLTA, GALNT6, DDX39A, FRAS1, ESYT2, THEM6, SEC61B, TSLIG1, ANG, CLNS1A,
BDP1, DMPK, SART1, RASA1, RARA, RPS28, TBC1D15, ASNSD1, ERICH6, ALG5, TM9SF1, ZC3H3, PRKCD, LRP1B, SNORD44, ZMYND12, UFL1, ZNF701, CMC2, ARL6IP4, PCK2, PFDN1, PDCD4, AUP1, SLC25A25,
WWC1, ASTE1, CPSF2, YWHAH-AS1, TMEM167B, SLC5A6, SNORD2, TMEM120B, NIF3L1, GLUL, CCN5, RPL23, SLC38A2, CHD1L, ST20, GLUD1, LRCH4, SMPDL3A, EFNB2, C3orf18, HELZ, RSBN1, RAB3D, SERBP1, PCDHB2,
POLDIP2, EIF3E, PRMT1, DSE, ZMAT5, HSBP1, LARGE1, PRR12, RRM1, MTCH2, LINC00589, TBC1D10A, NIPA2, LIG4, ZNF428, ATF7IP, NUDT15, CYSRT1, FBXL9P, SECISBP2, CDV3, DAP, NABP1, ARIH2, SLC35A2,
TSPAN17, SPAST, CROT, ATP5F1B, CABLES1, CACNB3, POP7, MED13, EPHA6, PCDHGC3, CHURC1-FNTB, YWHAQ, RPS5, FAM229B, CAMSAP2, LOC100287015, EIF4E2, PFKL, IGSF3, SUPT5H, CHD8, PGAP1, HMGCL, UGT1A6, UBAC2-AS1,
CAPZB, CNOT12, RBM23, EXPH5, CSNK1G1, MIR3143, METTL4, RUVBL2, MOCS3, PSD, TANK, FLVCR2, KLF9, MAK16, ZHX1, MEMO1, PRADC1, ANKRD11, RPP38-DT, RPL24, USF1, GCC1, TUBB4B, PSMG3, NSMCE3,
U2AF1, TBX2, PNO1, CSTB, ANXA2, CRYZ, MAPK3, CLHC1, MTMR9LP, POU2F1, ATF5, TRMT10A, PDCD10, BAD, FBXO36, EIF3D, NFE2L2, AP5Z1, OXSM, NSMCE1, FUNDC1, PFDN5, PYM1, NME2, RNASE4,
TRIM33, CNNM4, UCK2, PDCD2L, TRIT1, MTIF3, ZNF790, FKBP9, MAN1A1, NOP10, SNX30, HSPA13, CLPX, PDXK, MSL1, N4BP3, CEP15, RALBP1, KTI12, INO80, TOMM20, LSR, PPP3R1, BLZF1, JMY,
HNRNPH1, RPL4, ZNF143, TSSC4, CD47, CCRL2, AVEN, TANC1, DDX54, LPCAT1, KIAA0040, PRH1-PRR4, RPS10P7, NUDT19, HNRNPF, NACA, ZFP36L1, ATP6V1H, OAZ2, AKAP8L, PHF13, UBAP2, RPLP2, SPPL2A, GSE1,
ALDH3B2, RBBP6, MRPL12, SPEN, WDR41, ZNF670, GDI2, PRMT7, SRP9, TMCC1, IFNGR2, CCDC12, RPRD1B, CHRAC1, GNB2, IFITM10, ATPSCKMT, CAPS, ARPC3, SSBP3, RPL39, MXD1, GNB1L, PAFAH1B3, MRPL30,
PPA1, MRPS31, MRPS17, TALDO1, ADIRF, RPL10A, JAG1, TSPAN31, USE1, CEP76, CTBP1, CSPP1, MATR3, ATXN2, MKS1, PPP3CB, FKBPL, LOC728730, SLC25A15, EHF, CBY1, RNF208, CBX3P2, MOB4, TBXAS1,
RAB25, LRRC1, MRTFB, NBEAL2, TMEM68, ERMP1, MIR1208, UTP23, USP8, PPP1CB, TMEM14C, ARCN1, SLC66A3, PAF1, TEX2, GEMIN4, ZNF266, RNF187, ACER2, FGD6, COG7, PLPP2, ATXN7, RPF1, UFC1,
KLHL25, H2AC21, MEX3C, BPTF, ZNF33A, TRAPPC2L, HSPA2, ANKRD36B, MRPL38, JMJD6, MACIR, KANSL1L, RTL10, LOC646626, SNX14, ENOPH1, NUTF2, IDH3B, MIR4423, TTC3, PPIL3, SLC25A10, MRPS25, SPG7, ALDOA,
UPF2, ZNF79, CD2BP2, PDS5A, CADPS2, LRRC47, RNF111, EXOC5, LMBR1, SETD2, BSG, RGS5, NME3, RNF10, CEPT1, AGGF1, RPS3, CYBA, GOLGA2, OLA1, ERCC3, CHD9, PCGF3, MAP1LC3B, NUDCD3,
MARF1, NECTIN4, TACSTD2, IRF2, BYSL, GABPA, ZWILCH, TIMM9, RFWD3, DNAL1, LACC1, UQCRQ, PTK6, TMEM184A, MIPOL1, IDI1, HNRNPD, SGF29, TSC22D4, ATAD2B, ZNRF1, DDX56, CAGE1, PLEKHH3, PLD3,
TIGD6, RABL6, NBPF1, ANKHD1-EIF4EBP3, MRPL10, UGCG, TECR, UBL3, KIAA0753, BANF1, ATR, KLHL22, ARPC4-TTLL3, H2BC13, SLC35E3, GDPGP1, TOP1, ZNF736, CUL5, INTS12, SNRPG, MRPL44, PCYT1A, NEURL1B, PGK1,
SLC15A4, PHF2, TTC8, GATAD1, LAMTOR2, BCAS2, AQR, MIA2, VDAC2, QRICH1, SETD1A, WDR31, SH3BGRL, GGNBP2, HNRNPR, VMP1, PSME3IP1, HSPA14, FAM177A1, MDM2, OGA, PMEPA1, WDR83OS, ZNF141, BAZ2B,
MIS12, SLC35C1, ANKRD10, ABRACL, GOLPH3, KIF11, NAA16, PDXDC1, ZC2HC1A, TSEN15, ANKRD13D, ACOT13, CALCR, PRKAB1, ZNF44, ITM2B, C9orf43, WIPI2, MIR27A, CRIPT, ABHD17C, CIAO1, PRSS22, PAN3, EXOC3-AS1,
PRELID3B, GPBP1L1, SNORD18A, EPC1, RPLP0, PPM1H, PARS2, MB, METTL21A, CLCN2, MTIF2, MTURN, DUS2, ADGRG1, USP28, ZBTB5, MPG, ELOVL1, NPHP3-AS1, TOM1L2, ZGPAT, MIR92B, TSEN2, ST7-OT4, ECE2,
MRPL21, IRAK4, LY6E-DT, MKRN1, POLR2H, FERRY3, MCCC2, MIR4738, ERN1, SYK, GXYLT1, CFAP210, KNTC1, CDC37L1, SARNP, ELF1, CD55, ATP5ME, DCAF6, H2BC9, COX6C, EDEM3, XRCC5, DEPDC4, PHF19,
KPNA3, AP3S2, LOC100128531, SORBS3, ALG13, GRB2, TTF2, RNF223, DNAJC21, RNF168, ENO1, KDM5C, ZMYM6, TXNL1, TWF2, AHI1, TCAIM, C16orf46, ITGA3, SMPDL3B, ABHD5, CHD2, MRPL47, PROSER1, MPI,
CEP170B, TOPORS, PHLDA2, ZNF432, SPPL3, B3GALNT2, ZNF546, FZR1, PCNT, BNIP2, GCA, ZFAND3, ACSF2, BORCS8, BSPRY, ELP6, RAB43, LOC100131496, DDA1, DZIP3, MAGEF1, CREBL2, SNORD45A, CHTOP, KIAA0319L,
ZNF750, PIP4P2, ZNF2, CANX, SNORD74, TMEM198B, FBXL16, WASH2P, RCE1, BCKDK, RHPN1-AS1, PRMT3, ZSCAN32, MYO9B, METTL25, PSMC6, CDK2, LRRC46, ATP5MF-PTCD1, EPRS1, PKIB, VPS28, HMGA1P7, SOX13, BBC3,
LUZP6, MUTYH, AEN, LAMTOR4, PRPF6, TDRD1, ATP2C2, XAB2, AGO4, NIPSNAP3A, SMG7, SNF8, ZNF619, KCTD10, ATP6V1C1, ZRSR2, EIF3G, SPPL2B, ANKRD24, RBM38, VWA8, ABTB2, IDH3A, CBLB, ACAD10,
FBXL15, TMUB2, COBLL1, SLC6A14, MAPK14, ZNF41, USP13, GOLGA1, NAXD, CTBP2, KDELR2, C10orf95, ZNF487, HIF1A, U2SURP, NUP210, FAM174C, SRP72, LANCL2, TMEM268, OSGIN2, TMBIM4, SMC5, RCOR3, USP18,
NIP7, ST14, MGAT2, RAB30, ST20-MTHFS, TBC1D7, CTDNEP1, SRP54, WDR37, KIF9, EFR3A, NHLRC2, YAP1, TRIB1, CMTM4, KARS1, ATG2A, IFT70A, NIPAL2, SLC16A13, SLC35D1, C9orf163, GET4, STX3, SPICE1,
SNRPA1, NKAPD1, PTPA, SMARCE1, GBA2, KLHDC10, BRCA2, PPFIA3, TMEM44, TUBA1C, ZNF83, SIL1, MIR933, UBE2S, TMEM63B, AHDC1, RPL22, UBR5, MIR4716, ZFP91-CNTF, MGLL, C11orf24, ZNF251, H2AJ, SAPCD2,
HSBP1L1, CEP63, RNU6ATAC, MIR191, MIR330, EIF3K, MIR4692, GTF2IRD1, BAX, FLJ37035, SNORD12, COXFA4, ZNF280D, PRRT3, RSF1, MPC2, ATG12, CSRP1, SEC14L5, H1-3, COQ10B, ELL, LINC00160, WDFY3, MMGT1,
IGHMBP2, NUP160, TAF1D, IWS1, KIF15, ATP6V1G1, TRAF5, TINCR, SBDSP1, NFE2L1, ZNF518A, MIR589, GATC, VMA12, PABPN1, ITPR3, LOC100134368, PDE8A, PTRH2, CEP83, TSPAN15, MTSS1, MAP3K12, MAST2, THAP5,
SNORD68, ERGIC2, CCDC85C, SAMD8, TMEM105, MIR3191, P2RX4, DBF4B, SCUBE2, EPS8L2, LTAP1, BLOC1S5, SNHG32, MIR203A, LOC145783, DEPTOR, CTSL, PNRC2, RAD50, YWHAG, BCL7B, SNORA6, DKFZP434A062, C15orf61, ELOC,
AKT1S1, SKA3, MSANTD3, ID1, RAF1, ZKSCAN5, MDH2, ZBTB7B, GEMIN7, EIF4ENIF1, RAD17, NEDD8, LOC100507634, GOPC, GALNS, CASP6, THAP7, TOGARAM1, CANT1, MMRN2, SMARCD2, AP2B1, CREB3L1, RMND5B, SLC29A2,
TNFRSF11B, ACACA, SNORA14A, FAM218A, PDGFRL, CEP41, PTBP2, THRB, H1-2, WRAP53, CAP1, MRPS15, WDR93, TDP2, CUL1, ZNF436-AS1, AP5S1, TRIL, REV3L, ZNF568, JUP, PHIP, POLR2A, GUCD1, MTERF4,
BARX2, ENTPD5, AIDA, GAPDH, CPNE3, ZNF620, SERF2, IVD, PAFAH2, RAMAC, SLC49A4, PRORP, SLC25A24, RPUSD3, STT3B, FBXW5, POGLUT1, GPSM1, DENND4A, LINC02875, RBM7, IKBKE, SUPT4H1, TPCN1, ABCE1,
POLG2, RPL26, ZC3H13, SHKBP1, ORC5, TNFSF13, CALML5, SRRM2, SERPINH1, TRMT10C, TYW5, CPEB2, MYL12A, MYORG, CDKN1A, ZFAND6, STX16, SIAH1, COX7C, AGR2, SRSF1, HAX1, ZNFX1, SRSF11, HCFC1R1,
RPRD1A, ME1, SLC25A30, TMEM59, MIR3622A, ARAP2, EIF2B4, PTGES2, HERPUD1, H1-10, SNORD35B, EXOSC7, ST13, LOC100506368, TGFA, MIR4648, KLHDC2, TMEM131, MIR632, PITPNC1, WDR1, MLLT11, ACTN4, H4C5, INAFM1,
EGR1, KMT5C, H2AC18, ZNF669, THAP9, BAZ2A, BFSP1, AFG2B, WDR20, BCAS4, MGC72080, SNW1, RPL11, FAF1, ZNF460, C8orf76, PHF23, IGBP1, FRMD6-AS1, MRPL14, EPHA4, REXO4, OSGIN1, STPG1, EIF2AK3,
TCTA, SPAG7, ATF6, CLN8, FHIP1A, FAM20B, BBIP1, ARHGAP12, ZNF613, XRRA1, EPB41L1, MIR3936HG, LOC148413, NRDC, BLOC1S6, ABHD18, BFAR, TIMMDC1, CNOT10, SREK1IP1, FBXL5, UFM1, TGS1, CCNB2, PSMB10,
PPP4C, CACNA1S, PTGER4, LGALS8-AS1, CENPP, POLDIP3, LOC440600, MST1, IARS1, SUGP1, PRRC1, HSPB6, FAM221A, C11orf71, KDF1, TIGD2, LRRC20, FAM149B1, JADE2, SEC11A, STAG2, TAF7, GLRX5, EEA1, AP2A1,
DTWD1, SASH1, TSC1, VPS33B, TMEM258, KRTAP5-10, NOTCH1, SET, UBE2R2, MIR4519, APOLD1, HAGH, PPM1M, TOE1, PRR19, GGPS1, SNORD75, TCERG1, CNST, ATN1, VPS13D, THAP4, DDX42, SSU72, MAPK1IP1L,
PRCP, HNRNPDL, RRN3P3, NOXA1, E4F1, MTDH, DNAJC14, CNOT2, MSRB2, PSMB2, SNX27, THAP6, RARG, CGN, HOXC5, ADSS2, PGAP3, NDUFB6, EBAG9, TMEM144, LDHA, HIPK2, DHRS7, FASTK, GTF2A1,
CUTA, ZFC3H1, PYCR2, SLC11A2, POC5, BMS1, ACTR2, LAMTOR1, RAB40C, PIH1D2, WDR13, DTD2, AMIGO2, CUL7, IPPK, SH2D5, LAMP2, MRPS2, RBL2, C21orf58, SLX9, ZSCAN26, PTP4A1, RAP1B, HMOX2,
TEX14, ANP32E, DNAJC5B, ELK4, RAB6A, AKAP11, SPG11, ZC3H10, FIS1, FDPS, FUT2BP, ESCO1, CIPC, DDX28, REEP5, SLC35E1, RPS6, CBR1, CHAC1, KDM6B, COXFA4L2, ILF3, ARHGDIA, GOLT1A, TMEM106B,
SEMA4C, SCAMP4, CCDC191, TP53INP1, SLC7A11, ATG16L2, ARRDC3, LRRC57, FAU, PHF12, RAD52, USP19, LRRC8B, UHRF2, ACAD11, CARD8-AS1, SHARPIN, MAGI3, STC2, PCGF2, PCBP1-AS1, BTBD1, MAP10, IQCB1, LSM10,
ATP6V1F, ZNF580, TRMT10B, TARBP2, FLII, SNORA78, ALOXE3, ZNF664-RFLNA, DVL1, HIP1R, PTPN9, MYLK-AS1, GID8, ZNF397, SLC9A8, TSTD1, LSG1, INCA1, BRWD1, BCAM, UACA, ZNF507, SLF2, MCM3AP, OPRL1,
UBR4, SQLE, PLCD1, PPL, SLC7A6, KDM5A, TNPO3, USP40, FILIP1L, ZBTB11, ZNF263, ACOT7, TMEM9, LY6D, ZBED4, ZBTB2, ZDHHC6, BCL3, DYNLT3, FOXK2, NEBL, ITPR1, YY1AP1, SMARCAL1, KRT7,
CBX4, GATAD2A, MIR497HG, ABCC2, TIAL1, MIR635, LTA4H, PRXL2A, FAM151B, SELENBP1, KRT8, APPBP2, NUDCD2, EIF3B, PFKFB2, IGF1R, ADISSP, SLC35F5, RPS3A, EML3, CBX1, TACC3, SNORA3A, EIF4G1, SHMT1,
XRN1, KDM1A, TMEM205, BCL2L12, MAP3K3, OSMR, OPN3, SAMD10, CAPN15, SLC25A35, PRCC, RAB22A, CRAMP1, RRP8, COIL, LMAN2, SH3GLB1, TPBG, DUSP18, ULBP1, SCAF8, TMEM39A, H2AZ2, TFAP2C, PMS2P4,
METTL18, CNOT6L, TEX22, MIR135B, ANKRD13C-DT, SF3A2, CSKMT, UBE3C, SCML1, PEX19, CYB561, ASH1L, PEDS1-UBE2V1, IL40, LDAH, H3C2, FIZ1, GJB3, REPIN1, FOXA1, SLC6A9, NEU1, TSG101, VANGL1, COX5B,
FNDC3A, PSMB3, PALB2, ARL2, PRLR, ARHGAP4, NT5DC2, RNF213, LOC647323, STIP1, DHX40, TMPRSS4, NAB2, ZNF267, KHDRBS1, C9orf85, FBXL18, RIBC1, PRR14, CDK13, RAP1GDS1, PIK3CA, TRIM45, SMARCC2, MON2,
GPR39, LRRC58, MED25, MIR4513, MIR1915, MED29, ANKRD27, NUDT4, MIOS, FER, GAB1, SNX16, AAR2, COX7B, IL24, KPNA6, ICAM5, SNORD59B, H2AZ1, PSMA6, PRDM4, SPCS2, SALL4, KRCC1, KRT24,
ZFYVE16, RCAN3, MIR3656, KIFC2, ZMIZ1, PLEKHF2, EIF5, SNHG3, HNRNPA1, DNASE1L1, ZNF254, RPS6KC1, HEXB, ZNF484, LRTOMT, MCL1, ZNF184, MYCBP, RABEP2, SNORA84, ATP6V0B, PKP3, PARK7, IL17REL, CDKN1B,
ZNF567, CCT4, ARFGEF3, PEX1, MAN1B1, TET2, ZMYM1, NPNT, TP53TG1, MRPL23, IQCE, TMPRSS13, SNORD27, GNA14, RAPH1, MADD, MAN2A1, VEZT, ATG10, UBC, NUP205, LRRC59, WASF1, GFOD2, MRPL58,
HCN2, RUNDC1, CCT8, TCHP, HOXA5, ABCA5, KLHL17, NCAPD2, TMEM250, HNMT, SRSF7, LONP1, TMEM91, ZBTB34, KRT19, PNPLA8, KNL1, IFT74, BTN2A1, MMP15, NMRK1, FXYD3, APBB2, EIF4B, EMP2,
SSR4, BRD8, PPP2R3A, ARMC10, PROM2, UNK, ATG3, PRKAR1A, DGCR6L, MIR3188, BLTP2, GSTO2, PPP2R5B, BCL2L11, VIPAS39, SCYL3, H2AC11, CYCS, METTL1, SRRT, DHX30, MSI2, RNF5P1, ECI1, PPP6R1,
ZBTB41, PCNA-AS1, SNORA16A, ANKRD17, NAPEPLD, ARL3, TMEM87B, TMEM127, SYNE4, ZBTB42, TSNAX, DLEU1, SPRING1, ASF1A, SLC9A2, COA6, ANKS1A, TMEM107, ZNF860, H2BC4, ILDR1, TSR1, IFT22, YWHAB, YARS1,
ZNF775, BRIX1, UQCRH, PFN1, EIF1AX, TBC1D9, SLC25A19, GSK3A, ARHGEF16, PMS2, KLF6, SAV1, TTC13, PCBD1, ACSS1, MIR3651, RBM25, CTSB, NOP14-AS1, SAE1, CCT2, SLC25A38, SMARCA5, HS6ST1, BCL6,
CD9, ZFAND5, RBM26, MKRN2, ZNF557, AKT2, SNHG29, SEC61A1, JAK1, RBM43, GTPBP4, RHOT2, WDR55, MGAT4A, H1-0, PBRM1, ATP1B1, ABHD12, MIR365A, NUDT12, TPM3, CD8A, POFUT3, SF3B3, EIF3L,
SH2B1, TOB1, ALKBH6, RPAP3, RPL7L1, CHCHD1, PPM1B, EIF1, RIOK3, MLH3, SUPV3L1, ZGRF1, SLC2A11, NELFCD, PRDX1, WNK1, CD2AP, SNORD61, PRPF8, LOC100270746, WARS2, DGKA, PPP6C, TPR, CBX3,
AMN1, DXO, LIMD1, TIGD5, TUBG2, NDUFS3, LDOC1, IRF2BP2, CEMP1, ZNF805, TRAPPC1, STAG1, HSPA5, GLIPR1L2, HSPE1-MOB4, KTN1-AS1, MUS81, MDH1B, SERINC5, PLCB4, PCDHB16, ZBTB1, EIF4G3, NFU1, PCBP1,
EOMES, TXNDC9, TRIM38, CRAT, FOSL2, PIGV, MORC2, ARPP19, GALK1, SLC25A6, WDR77, DET1, DUSP5, KCMF1, XG, TRIM44, MUC5B, SCARNA13, UBE3B, RPS21, PAQR7, SYDE2, BARD1, TIMM50, ARHGEF26,
H4C3, TNKS2, VAV2, PARP4, EIF4G2, RNF113A, MAP3K11, MIR23AHG, SERP1, MCM3AP-AS1, SRGAP1, GPATCH2, CASD1, DIAPH3, DAG1, MFSD11, BAG5, ATP8B2, GMEB1, VPS35L, ZFTRAF1, ZNF398, CLIC4, DTX3, LOC727710,
PRPF40B, URGCP, H2AC7, UBE2V1, PARP8, TMA7, DYNLRB2, POR, WDR6, NUPR1, USP16, LOC100133315, CCNL2, SMAD3, ARHGEF10L, FRAT1, LOC100288842, GSN, SBNO2, SYAP1, GSPT1, MIF, MICOS10, ZNF778, GLYCTK,
UTP11, KCTD15, SLC38A10, CENPH, SIRT3, TMC4, ZNF544, NT5DC3, VPS41, MIR365B, MIR1181, BUD31, PPM1G, AP3D1, LOC643441, PGCKA1, GREB1, USP53, PRKRIP1, ARMCX6, HCFC1, EID1, MLLT10, KCND3, DERL1,
MAP7D1, DPAGT1, TARDBP, SLC66A1, ARHGEF11, PARL, DDIAS, MEPCE, U2AF1L4, FAAH2, CCNG2, SGMS1, RUSF1, SNORD32A, RRP1B, TRAPPC4, GART, KLC1, TMPRSS2, ARHGAP19-SLIT1, CAPN10, LTC4S, ECD, BAGE2, KLHL27,
ZNF497, YEATS4, RBM6, PITHD1, ZCCHC3, R3HCC1L, HDAC6, ATG9A, SCCPDH, RPL7, RAB31, NADK, RECQL5, CARHSP1, STIL, DPP9, ABCB8, PPHLN1, CIB1, MOV10, FASN, LYPLAL1, KMT2E, HMGB1, PBX1,
RNF146, TSNAX-DISC1, CLCC1, FKBP4, MIR24-2, RBM12B-AS1, RNU12, ZC3HAV1, POLR1B, DFFA, CDC26, CASKIN2, SERPINB1, VPS13C, MIR190B, RPSA, RNF38, FPGS, ARV1, ALKBH5, YPEL3, USP11, ZDHHC5, TXNDC17, G6PD,
CPT2, BET1L, NOB1, TTC31, SKIC8, H4C8, GLOD5, LENG1, SMAD7, DLEU2, CRACR2B, SVIL, FXR1, PHF8, DCBLD2, DNAAF5, CHCHD4, TBP, MSTO1, CWC25, MIR937, EEF1E1-BLOC1S5, RANBP2, AKAP10, NEMF,
NAA35, BRWD1-AS1, STK11IP, RCBTB1, ST8SIA6, TAGLN2, FAM162A, ERBB2, CHSY1, MAGI1, FOXH1, BCAR1, FASTKD4, CEP57L1, ACVR1B, CCDC24, SETDB1, FGGY, BABAM2, C1orf74, TMEM161B, TMEM234, RNF130, BRK1, SEC24B-AS1,
ZNF572, MIEF1, MIR641, GNG12, PPIE, TLN1, S100P, ZNF362, SEPTIN7P9, CXCL17, RPL32P3, NOL3, TRAF4, ELP1, NUP58, MAPK6, IGSF8, UBE2V2, MBD6, XRCC6, ABCA15P, GLTPD2, ITGB1, KIF1C, TWF1,
AHR, SACK1A, THADA, RAB11B, SLC35H1, KCTD5, LINC00052, ELAC2, JPT2, ALKBH1, DENND1B, CORO1C, CMSS1, BHLHE40, PAIP1, SELENOW, USP25, XPNPEP3, NOLC1, ARID2, TRAF3IP2, NFKBIA, ECH1, STX18, TTC9C,
FAM234A, MYL12B, ZNF512B, PRKD2, CCDC122, MED18, FREM2, ZZZ3, FOXA3, SNORD54, ENTPD3-AS1, ITPKB, FBXO27, HIVEP2, NOTCH2, RPPH1, BBLN, MIR3652, SULT2B1, LINC00265, L3HYPDH, MAPKAPK3, RNF34, HGSNAT, ORC1,
JAK2, LMNB1, NDUFB2, HAT1, WDR5, FZD2, CAPN8, CDC7, OSBP2, CPAP, COP1, TM4SF4, GMIP, CTNNA1, TFIP11, CD63, ATOSB, MCM7, FBXO28, LZTS2, HELB, LEPROT, TIGD7, EFCAB11, MIR548G,
ZDHHC17, NHP2, EMC4, TIMM22, GLRX2, SNORD30, LYRM1, DR1, MCPH1, PACSIN3, SLC2A4RG, RAB28, SNORD12C, SLC7A2, NFS1, TMED1, MAD2L1, SDF2, LSM14A, ICA1, KDM2A, COG2, THBS1, SLC33A1, ALG10,
EXTL2, MZB1, ZNF384, KANSL2, CCNJ, CCDC159, OXNAD1, RFT1, STN1, ZNF618, MGST3, TRIM11, KDM5B, PPM1D, CCDC92, ACTA2, MAP2K5, SLC35A4, NPRL2, EVL, LOC100134868, TDRKH, MDC1, ASB1, ZKSCAN3,
MIR4515, BATF, ARID4A, CCT6A, SOCS5, DPY19L4, ATP5F1C, MRPS22, RHOBTB2, TOM1L1, OTUD5, LOC339807, PAXX, NCCRP1, MORF4L2, ZMYND11, ANKZF1, CCN1, FYB2, POLR2B, CBLN3, LLPH, FXN, TDRD5, LOC150776,
PDCL3, DMXL2, PSMD13, ZNF839, RBMX, TGFB1, SMAD1, RFX3, METTL25B, SDC4, EFR3B, SELENOH, DAGLB, ALG1, BTF3, TAF1B, RPL12, DDAH2, PFN2, C1orf220, LDHD, MICALL2, MIR1469, DBIL5P, ZBTB26,
RPS10-NUDT3, C1orf198, TBK1, CDK8, CENPN, RABGAP1, TAFAZZIN, PEX2, GPER1, CRTAP, ICOSLG, KCTD13, H2AC15, SLC10A7, LATS1, MTMR4, DCK, TRIM8, STARD7, CCDC18, SNAPC5, RAB7A, CNOT9, TBC1D22A, DPF2,
RAB24, GCC2, VPS33A, RSL1D1, SLC39A10, GLS, EIF4E, TMCO1, PRRT2, CHMP1A, CYP20A1, RBBP8, RSPRY1, ZNF133, C2orf68, CYP1B1, DNAJB6, MKNK2, TSGA10, FAM234B, SLC22A5, HTATIP2, MIR99B, DMXL1, SNORD24,
LIPH, TRIM24, TRMT1L, AARS1, DCUN1D1, MIR1251, MROH8, TMEM69, RDH10, LOC644656, PICALM, LINC02908, ZMPSTE24, TP53BP1, STXBP4, MTNAP1, STX16-NPEPL1, PRECSIT, ATXN7L3, LETM1, CHRM1, ORC2, DYNLL2, NRBP2, ERBIN,
PPP1R9B, D2HGDH, ZNF138, IMPDH1, LOC100288846, TPRN, ABHD14A-ACY1, PRKACA, TMEM150C, DYNC1H1, MAFB, DCTN4, ARL6IP5, PDE7A, HNRNPA0, OCIAD1, SCAF1, INO80B-WBP1, MRPS10, MIR4450, MAGOH, MAP4, MED9, SMIM3, FBXL13,
USP1, C1GALT1, PHLDA3, TRRAP, AMZ2P1, DCAF11, CDK18, UQCC1, PRKAG2, TMEM164, TMEM131L, HLA-H, DPP8, PSMB5, DNAJB14, JUND, NFAT5, SETD1B, NAA15, NRIP1, ILK, MED13L, RBM39, CYP2R1, CUTC,
CENPC, SELENOF, CSNK1E, NAT16, GTF2H5, STK38, TCF12, IER5L, PARN, KLF10, PIGP, XRCC1, ATP5MC1, GARS1, SAMD13, OXLD1, SRSF8, FNTA, STMP1, ACOT2, SUOX, CCNG1, PCMTD2, CCDC9B, PDZRN3,
ZFAS1, TMEM116, NAA80, SFT2D3, ATP1B3, MEIS2, UBP1, ARHGEF28, MTHFD2, SNHG15, ARFGEF1, HADHB, PSMD4, RAP2C, RHBDD1, FLJ21408, GGA1, RNF31, GPR157, MLLT6, HTATSF1, CAND1, THRAP3, GLCE, DPY19L3,
INO80B, PPIL1, TNPO2, TENT5B, CSDE1, CCNH, CDC40, NUP88, ZMYM5, TRAF3IP2-AS1, SHC1, CCDC9, PSMD6, PLOD1, CYREN, TERF2IP, C5orf15, LOC153684, TRIM25, NEURL4, FZD4, PHACTR4, ZNF628, EFNA5, MATCAP2,
H2BC5, EMC1, SYTL4, RRN3, ACSL3, SEC24A, ADIPOR2, MRPL41, OFD1, MRPL24, EIF2A, CENPO, MACO1, MED21, MRPS16, DICER1-AS1, MBTPS1, P2RY2, TLNRD1, GOLM2, ERLEC1, CSNK2A1, ERAL1, HPS1, TAOK2,
ARFGEF2, DNAJB2, ISY1-RAB43, TUBA1B, CDNF, PA2G4, EME2, ZBTB8A, EPM2AIP1, TMEM63A, MYO5C, PLEKHA8P1, PRKDC, MYL6, FUT3, NEDD1, TMEM41B, GNA13, NCEH1, SCRIB, NAA30, MASTL, PLXDC2, BRCA1, PHAX
